Secretory granule membrane
Homo sapiens, Enrichr library Jensen COMPARTMENTS

Set type: proteins located in a subcellular compartment
Resource: http://compartments.jensenlab.org/

Genes (78):
ABCA3 ABCC4 ACRBP ADAM8 APLP2 ATP8A1 ATP8B3 AZU1 BSG CA4 CAV1 CAV2 CD36 CD46 CD63 CD9 CLCA1 CPE CUZD1 CYB5R1 DBH DMBT1 EQTN EXOC3 FAM170B
FLOT2 ICA1 ITGA2B ITGB3 ITPR1 ITPR2 ITPR3 IZUMO1 LAMP2 LAMP3 PAM PCDH7 PCSK4 PHACTR2 PLA1A PTPRN2 RAB26 RAB27A RAB27B RND2 RPH3AL SELP SERPINA5 SLC11A1 SLC30A5
SLC30A8 SPACA1 SPACA3 SPARC STX3 STXBP2 SUN1 SYCN SYT1 SYT2 SYT4 SYT9 TEKT3 TEX101 TMED10 TMED2 TMEM184A TMEM190 TMEM225 TMX3 TRIP11 VAMP1 VAMP2 VAMP7 VAMP8
ZG16 ZP3 ZPBP
